# GNE-064

Organism: Homo sapiens
Source: Probes & Drugs

Targets (4):
- SMARCA2 (SWI/SNF related BAF chromatin remodeling complex subunit ATPase 2): inhibitor; biochemical pActivity 7.8; cellular pActivity 7.0
- PBRM1 (polybromo 1): inhibitor; biochemical pActivity 7.74
- SMARCA4 (SWI/SNF related BAF chromatin remodeling complex subunit ATPase 4): inhibitor; biochemical pActivity 7.73
- BRD4 (bromodomain containing 4): biochemical pActivity 4.47
